# RPMI8402

Organism: Homo sapiens
Source: Harmonizome dataset CCLE Cell Line Gene CNV Profiles
Set type: cell line
Association: gene-cell line associations by copy number variation of gene across cell lines
Measurement: copy number variation by microarray

Human T cell acute lymphoblastic leukemia cell line; established from the peripheral blood of a 16-year-old woman with acute lymphoblastic leukemia (ALL) in 1972. (BRENDA Tissue and Enzyme Source Ontology, BTO_0001880)

High copy number (329):
COL5A1, UGT2B17, GSTA2, VPS53, NAGK, COPS4, PLAC8, PAPSS1, SEC24B-AS1, SGMS2, CFI, PLA2G12A, CASP6, GAR1, LRIT3, RRH, MCUB, SNX29, LEF1-AS1, CYP2U1, HADH, LEF1, IBSP, MIR5705, DMP1,
DSPP, SPARCL1, HSD17B13, HSD17B11, NUDT9, KLHL8, PITX2, ENPEP, DDIT4L, LOC256880, H2AZ1, EMCN, SEC31A, COQ2, HPSE, THAP9-AS1, THAP9, GPAT3, LIN54, HNRNPDL, ENOPH1, SCD5, MIR575, LINC00575, BMP3,
HNRNPD, PRKG2, TMEM150C, FGF5, HSP90AB3P, OSTC, ETNPPL, LINC01088, RPL34, EGF, SEC24B, ELOVL6, NKX6-1, COL25A1, MIR4451, WDFY3-AS2, LOC100506746, C4orf36, LINC01094, CISD2, UBE2D3, ANXA3, BORCS5, PKD2, NAA11,
ABCG2, NEUROG2, MIR302A, MIR302D, MIR302B, MIR302C, MIR367, ZGRF1, LARP7, PRDM8, LINC01216, SMARCAD1, HPGDS, HERC6, PYURF, HERC5, PIGY, SPP1, DNAJB14, LAMTOR3, MTTP, DAPP1, TRMT10A, ADH7, CDS1,
C4orf17, ATOH1, BDH2, SLC9B1, SLC9B2, CENPE, PPP3CA-DT, HELQ, MRPS18C, ABRAXAS1, PPP3CA, WDFY3, LINC01270, FAM241A, PAQR3, FRAS1, RPL34-DT, MEPE, SLC10A6, PTPN13, ADH5, TIGD2, LINC00989, GK2, PCAT4,
UMODL1, PPM1K, NFKB1, RAP1GDS1, AFF1, PDLIM5, CFAP299, TIFA, AP1AR, ALPK1, MRPL1, MANBA, GPRIN3, MAST2, TBC1D28, TACR3, ADH1B, ADH1A, PCNAP1, ADH6, ADH1C, FAM13A-AS1, NAP1L5, HERC3, SLC39A8,
ANTXR2, MIR3684, EIF4E, METAP1, BMP2K, STPG2, SOWAHB, STBD1, MIR4450, CNOT6L, FAM13A, PDHA2, ADH4, LOC100507053, PPA2, ARHGEF38-IT1, CCDC158, GIMD1, AIMP1, TBCK, SULT1E1, CSN1S1, CSN2, CXCL13, HTN1,
HTN3, STATH, CSN1S2AP, CCNI, SEPTIN11, TSPAN5, MIR548G, CCNG2, MIR548AI, SULT1B1, UGT2A1, UGT2A2, CXXC4, BMPR1B, TET2, ARHGEF38, GSTCD, INTS12, SHROOM3, NPNT, RUFY3, GINS1, PRR27, CSN1S2BP, SMR3B,
FDCSP, ODAM, CSN3, OPRPN, CABS1, AMTN, NUP54, MUC7, UGT2B4, DCK, GRSF1, SPATA17, SCARB2, FAM47E-STBD1, FAM47E, JCHAIN, ENAM, UTP3, SMR3A, AMBN, ART3, CXCL2, THAP6, RCHY1, LOC441025,
CXCL3, PPBPP2, CXCL10, CXCL11, UBA6-DT, GNRHR, USO1, STAP1, CXCL9, CENPC, TMPRSS11D, BANK1, CDKL2, G3BP2, SDAD1, NAAA, UBA6, MOB1B, PARM1, ODAPH, PF4V1, CXCL1, CXCL5, PF4, PPBP,
EPGN, TMPRSS11A, TMPRSS11GP, CXCL8, LOC728040, AFM, SNCA-AS1, SNCA, COX18, PPEF2, GC, EPHA5-AS1, EPHA5, TMPRSS11B, FTLP10, TMPRSS11BNL, UGT2B7, B3GALT5-AS1, ALB, AFP, BTC, CXCL6, UGT2B11, RASGEF1B, EREG,
ANKRD17, RASSF6, AREG, UNC5C, NPFFR2, SFMBT1, MMRN1, TEAD4, SYT14P1, LOC550113, TECRL, GRID2, MTHFD2L, LINC00339, KIF2C, SNORD38A, SNORD46, SNORD55, SNORD38B, BEST4, RPS8, PLK3, BTBD19, DYNLT4, PTCH2,
ADAMTS3, ADGRL3, CELA3A, NOTCH1, CDC42, ZFP14, ARMH1, AHI1-DT, AHI1, TTC28, TMPRSS11F, MYB, ARHGAP24, KIF1B, BMPR2, DNAJA1, APTX, SMU1, TMEM215, UGT2A3, CELA3B, SPATA45, JAK2, LRBA, SLC4A4,
YTHDC1, BCAS1, SRP54, CCSER1

Low copy number (279):
ARHGAP22, PSMB4, FILIP1, ADGRV1, MIRLET7BHG, CREB5, VWC2, MIR5006, IDO2, GABRB3, ASAP2, PROM1, LPAR1, VWA8, LOC100287010, CACHD1, PRSS1, PRSS2, MTAP, TRDN, MTRNR2L6, STIL, DKK2, CTSE, SENP6,
C1orf94, KCNMA1, PDE4DIP, SPMAP2L, PTPN21, SPATA7, FLRT2, LINC01148, ZC3H14, ACOT6, PNMA1, DNAL1, ACOT4, FCF1, PROX2, AREL1, RPS6KL1, DLST, YLPM1, FOS, PGF, LINC01220, TMED10, NEK9, ZNF410,
ENTPD5, PTGR2, JDP2, COL12A1, COX7A2, LOC100506804, NPC2, ISCA2, MIR4709, NUMB, TTC8, PSEN1, ZC2HC1C, EIF2B2, MLH3, ACYP1, ADAM20, RIOX1, MYO6, IMPG1, HISLA, TDP1, ALDH6A1, BBOF1, GPATCH2L,
ADAM20P1, MIR4505, CDC50A, DCAF4, CALM1, MED6, LOC145474, GPR65, PSMC1, ACOT2, IRF2BPL, WDR89, SGPP1, CIPC, MAP3K9, RBM25, VRTN, SYNDIG1L, ABCD4, VSX2, ERH, SLC39A9, PLEKHD1, EXD2, TGFB3,
SUSD6, SRSF5, LOC100289511, SLC10A1, ADAM21, CCDC177, COQ6, FAM161B, ZFYVE1, VTI1B, ARG2, PIGH, RDH11, SEL1L, SNORD56B, NRDE2, PLEK2, EIF2S1, FOXN3-AS2, ERG28, SLIRP, SLIRP-OT1, ALKBH1, SPTLC2, SNW1,
IFT43, ADAM21P1, COX16, SYNJ2BP, LRRC74A, VASH1, PFN1P2, LOC653513, NBPF9, SIM1, TTC9, NOXRED1, NGB, MIR1260A, PCNX1, CHAT, FLVCR2, POU3F2, TEX21P, ZDHHC22, PPP2R5E, EML5, LINC00642, ATP6V1D, PAPLN,
ESRRB, ANGEL1, SYNJ2BP-COX16, NDUFAF4, HTR1B, RDH12, GSTZ1, TMED8, POMT2, SAMD15, VIPAS39, AHSA1, GPX2, CHURC1, RAB15, MIR4706, FNTB, CHURC1-FNTB, LOC100506321, AKAP5, ZBTB25, ZBTB1, HSPA2, PPP1R36, FBXL4,
MTHFD1, ISM2, SERTAD4BP, DIO2, RHOJ, CCNC, PRDM13, MIR2113, MAX, ZFP36L1, DCAF5, KCNK13, MMS22L, FOXN3-AS1, MCHR2-AS1, MCHR2, MANEA, COQ3, PNISR, MIR4708, FUT8-AS1, BATF, ZFYVE26, TSTD3P, GPHB5,
HMGN3-AS1, HMGN3, TSIX, XIST, GALNT16, SLC8A3, LTBP2, IRAK1BP1, KCNK10, POM121L8P, UFL1, FHL5, CCDC196, PLEKHG3, SYT16, STON2, SNAPC1, SNORA79, FAM226B, FAM226A, EFCAB11, PABPC1L2A, NAP1L2, PABPC1L2B, NAP1L6P,
UPRT, RLIM, RPS6KA5, USP45, CHIC1, MAP2K4P1, MIR374C, MIR545, MIR421, ZCCHC13, MIR374A, MIR374B, FTX, LCA5, GPR63, ESR2, ELOVL4, SPTB, TMEM229B, GARIN2, FAXC, SIPA1L1, SYNE2, PHIP, TARP,
GTF2A1, CDX4, JPX, SLC16A2, TPBG, IBTK, SMOC1, TENT5A, PALS1, FUT9, BEX5, TCEAL6, RIPPLY2, CYB5R4, PHKA1, TSHR, NEXMIF, TTK, PRSS35, PLEKHH1, ARMCX1, ZMAT1, TMEM63C, TBX18, MRAP2,
MGST2, DPF3, RWDD2A, PGM3
